GO term: negative regulation of transforming growth factor beta receptor signaling pathway
Species: Rattus norvegicus
Database: Gene Ontology annotations
Description: Any process that stops, prevents, or reduces the frequency, rate or extent of any TGF-beta receptor signaling pathway.
Identifier: GO:0030512
Synonyms: down regulation of transforming growth factor beta receptor signaling pathway; down-regulation of transforming growth factor beta receptor signaling pathway; downregulation of transforming growth factor beta receptor signaling pathway; negative regulation of TGF-beta receptor signaling pathway; negative regulation of TGFbeta receptor signaling pathway; negative regulation of transforming growth factor beta receptor signalling pathway
Parent terms: is a regulation of transforming growth factor beta receptor signaling pathway; is a negative regulation of transmembrane receptor protein serine/threonine kinase signaling pathway
Regulates: negatively regulates transforming growth factor beta receptor signaling pathway
Aspect: biological process
Evidence codes: IBA biological aspect of ancestor; IDA direct assay; IEA electronic annotation; IMP mutant phenotype; ISO sequence orthology; ISS sequence or structural similarity

Genes annotated directly (20):
- Adamtsl2 (ADAMTS-like 2): acts upstream of or within, ISO | involved in, IEA; ISO
- Spred2 (sprouty-related, EVH1 domain containing 2): involved in, ISS; IEA; ISO
- Pbld1 (phenazine biosynthesis-like protein domain containing 1): acts upstream of or within positive effect, ISO
- Mir20a (microRNA 20a): acts upstream of, ISO | involved in, ISO
- Ryr1 (ryanodine receptor 1): involved in, IMP PMID:32619649
- Mir499a (microRNA 499a): involved in, IMP PMID:37676431
- Strap (serine/threonine kinase receptor associated protein): acts upstream of or within, ISO | acts upstream of positive effect, ISO | involved in, IEA
- Mir101a (microRNA 101a): involved in, IDA (part of cellular response to hypoxia; occurs in fibroblast of cardiac tissue) PMID:26055514; ISO
- Ski (Ski proto-oncogene): acts upstream of or within, ISO | involved in, IBA; IEA; ISO
- Tgfbr3 (transforming growth factor beta receptor 3): involved in, IDA PMID:10746731
- Fam89b (family with sequence similarity 89, member B): involved in, IBA; IEA; ISO
- Vasn (vasorin): involved in, IBA; ISO
- Pparg (peroxisome proliferator-activated receptor gamma): acts upstream of or within, ISO | involved in, ISO
- Ldlrad4 (low density lipoprotein receptor class A domain containing 4): involved in, IEA; IBA; ISO
- Htra3 (HtrA serine peptidase 3): involved in, ISS; IEA; ISO
- Prdm16 (PR/SET domain 16): acts upstream of or within, ISO | involved in, ISO
- Cdh3 (cadherin 3): acts upstream of or within negative effect, ISO
- Tgfb3 (transforming growth factor, beta 3): involved in, IDA PMID:12071374
- Skil (SKI-like proto-oncogene): acts upstream of or within, ISO | involved in, IBA; IEA; ISO
- Dnm2 (dynamin 2): involved in, IMP PMID:25100282

Genes annotated directly: involved in, ISO (64):
Cilp, Lrp1, Mirlet7f2, Mir361, Mir199a2, Mir497, Mir9-2, Mir29b2, Mir17, Mir342, Cidea, Nkx2-1, Mir204, Sirt1, Mir18a, Spry2, Mir27b, Gdf15, Mir101-2, Mir322-2, Adam17, Mir93, Mir145, Mir142, Ppm1a,
Mir19a, Mirlet7a-2, Mir98, Mir19b1, Wfikkn1, Mir295-2, Fkbp1a, Mir29b-3, Mir323, Mir140, Pin1, Mir9-1, Mir181a-1, Mirlet7b, Peg10, Mtmr4, Mirlet7a1, Hspa1a, Mir9-3, Mirlet7f-1, Smurf2, Xbp1, Snx25, Mir490, Mir106a,
Mir295-1, Ints9, Skor2, Mir181a2, Mirlet7c-1, Eid2, Mir19b2, Mir29b1, Mirlet7f-1os, Mirlet7g, Hspa1b, Pdpk1, Mir322, Mirlet7c-2

Genes annotated directly: acts upstream of or within, ISO (15):
Bmp2, Cav2, Chst11, Cripto, Glg1, Hspa5, Htra1, Onecut1, Onecut2, Ppara, Rasl11b, Slc2a10, Snx1, Tp53, Wnt1

Genes annotated directly: involved in, IEA; ISO (20):
- Aspn (asporin)
- Bambi (BMP and activin membrane-bound inhibitor)
- Bcl9l (BCL9 like)
- Cd109 (CD109 molecule)
- Emilin1 (elastin microfibril interfacer 1)
- Fbn1 (fibrillin 1)
- Fbn2 (fibrillin 2)
- Il17rd (interleukin 17 receptor D)
- Lemd3 (LEM domain containing 3)
- Ovol2 (ovo-like zinc finger 2)
- Pmepa1 (prostate transmembrane protein, androgen induced 1)
- Smad6 (SMAD family member 6)
- Smurf1 (SMAD specific E3 ubiquitin protein ligase 1)
- Snx6 (sorting nexin 6)
- Spred1 (sprouty-related, EVH1 domain containing 1)
- Spred3 (sprouty-related, EVH1 domain containing 3)
- Spry1 (sprouty RTK signaling antagonist 1)
- Stub1 (STIP1 homology and U-box containing protein 1)
- Wfikkn2 (WAP, follistatin/kazal, immunoglobulin, kunitz and netrin domain containing 2)
- Zfp451 (zinc finger protein 451)

Genes annotated directly: involved in, ISS; ISO (4):
Smad7, Usp15, Veph1, Zbtb7a

Shown not to apply (3):
- Mecom (MDS1 and EVI1 complex locus): involved in, ISO
- Prdm16 : involved in, ISO
- Skor2 : acts upstream of or within, ISO
